Organism: Macaca mulatta
Source: Gene Ontology annotations
Aspect: biological process
Evidence codes: IBA biological aspect of ancestor; IEA electronic annotation

Genes annotated directly (3):
- A0A5F7ZE21: involved in, IBA; IEA
- A0A5F7ZFW5: involved in, IBA; IEA
- DUT (deoxyuridine triphosphatase): involved in, IBA; IEA

GO term: dUTP catabolic process
The chemical reactions and pathways resulting in the breakdown of dUTP, deoxyuridine (5'-)triphosphate.
Identifier: GO:0046081
Synonyms: dUTP breakdown; dUTP catabolism; dUTP degradation
Parent terms: is a deoxyribonucleoside triphosphate catabolic process; is a pyrimidine deoxyribonucleoside triphosphate catabolic process; is a pyrimidine deoxyribonucleotide catabolic process; is a dUTP metabolic process
